Gene set: APOB
Species: Homo sapiens
Database: Harmonizome dataset Pathway Commons Protein-Protein Interactions
Description: apolipoprotein B. This gene product is the main apolipoprotein of chylomicrons and low density lipoproteins. It occurs in plasma as two main isoforms, apoB-48 and apoB-100: the former is synthesized exclusively in the gut and the latter in the liver. The intestinal and the hepatic forms of apoB are encoded by a single gene from a single, very long mRNA. The two isoforms share a common N-terminal sequence. The shorter apoB-48 protein is produced after RNA editing of the apoB-100 transcript at residue 2180 (CAA->UAA), resulting in the creation of a stop codon, and early translation termination. Mutations in this gene or its regulatory region cause hypobetalipoproteinemia, normotriglyceridemic hypobetalipoproteinemia, and hypercholesterolemia due to ligand-defective apoB, diseases affecting plasma cholesterol and apoB levels. [provided by RefSeq, Jul 2008] (NCBI Entrez Gene Database, 338)
Link: http://www.ncbi.nlm.nih.gov/gene/338
Set type: interacting protein
Association: protein-protein associations from low-throughput or high-throughput protein-protein interaction data
Measurement: association by data aggregation

Genes (472):
SNRPA1, PTCD3, H4C6, RPL23, STK3, PRKAA1, NOP2, AGRN, JUP, HNRNPR, LRP2, MAPK8, SGPL1, GCN1, SMARCA4, PDIA4, KRT15, DSG1, ARMC8, RAD50, APOE, EIF3B, SLC25A1, SUMO2, KRT18,
PABPN1, CSNK2A1, SF3B1, PRKAG1, PSMD1, HSPA5, SQSTM1, RPLP0, DARS1, KTN1, RPS18, NSUN2, RPS3, FER, SEC61A2, MRE11, HNRNPM, ATP2A2, XRN2, EIF3F, SERPINB4, HNRNPC, BCAP31, SLC7A5, SDC1,
AP2B1, VCP, COPB1, IARS1, KRT17, SACK1H, RUVBL2, ATP5F1A, LARP1, MARK1, GNL3, PTPRD, SNRPD3, C1QBP, LRP8, CTNNA1, HNRNPK, CSE1L, APOA5, EXOSC10, GEMIN4, AZI2, YTHDF1, PSMC3, RPL15,
AP2A1, DDX5, RPL12, NUMA1, PFKP, NELL1, RAD21, PRPF4, TUBB3, RPL14, TNK1, RBBP7, ILF3, IQGAP1, CALCOCO2, RPL13, PSMD3, LGALS3BP, CKAP4, KRT6B, VPS13A, PRDX1, EPRS1, PRDX4, PRKAG2,
QARS, HSPA1B, ELAVL1, SNRPE, MET, DDR1, SPTBN1, LRP10, RPN1, H2AC1, RPL11, PHLDA1, ALDH3A2, TP53BP1, MYBBP1A, RPS19, PRKAB1, YBX1, RPS15A, RACK1, YWHAZ, HNRNPU, PRKAA2, KARS1, HEBP1,
EPPK1, PKN2, ZC3HAV1, FAF2, SIK3, KRT80, PKM, LMNA, APOA2, DYNC1H1, RPS6KA4, PSMA6, TUBA1B, DLAT, ACOX1, RPL24, HSP90AB1, EIF4A1, SMAD3, SEPSECS, HNRNPA3, LRP12, PLEC, HSPG2, CCT2,
HSPA2, CAMK2D, CTNNA2, SSB, KHSRP, TNK2, HNRNPA2B1, COL8A1, LDLRAP1, GPRC5A, RPL13A, KRT19, RPS24, SURF4, PDPK1, PSMC6, HNRNPH1, RPS26P11, SF3B4, KRT5, PPIB, MELK, GSTT1, AURKA, RPS2,
PUF60, DSC1, RPL17, MYH9, SYNCRIP, AP2M1, KRT16, BMP2K, ARFGAP1, AHNAK, MTTP, SLC3A2, SEC61A1, HNRNPD, DNAJC10, HNRNPDL, KRT73, RBM25, SMC2, RPSA, ERBB2, MARK2, HLA-A, DYNC1LI2, PSMD12,
FLG2, THOC2, HNF4A, RPS11, TAB1, DBR1, CAT, RPS14, NIP7, EIF3E, ITGB4, AP1B1, HNRNPF, AURKB, IDS, CCT3, RPS20, HNRNPA1, NUCLEOLIN, CCNT1, LPL, DYNLL1, MARK3, PSMC2, TUBA1C,
PRKDC, SNRPD2, PABPC1, GSK3B, RPS6, RPS9, HSP90AA1, PSMD2, SERAC1, RBMX, CLTC, KRT9, PLIN2, MAP3K11, ANO5, NQO2, GOLGB1, COPB2, UPF1, LRP1, TANK, H1-1, CANX, EIF3L, CCT7,
RBMXL2, HSPB1, LSM3, SELENOS, PIM1, PTBP1, LIN28B, H1-10, TPR, RPS13, SPRR1A, NAP1L1, KLB, SEC61B, APOC2, ATP2B4, PSMC5, SYVN1, DSP, KRT1, DYNC1I2, NPM1, CALCR, EIF3I, RPS23,
EFTUD2, TUBA4A, RPS3A, MAPK14, UBC, XRCC6, LRRC59, STK10, RPS15, RRBP1, PRPF6, AP2A2, AKT2, IKBKE, RPL5, P4HB, TNPO1, CDH1, TNIK, YWHAG, EIF3A, MTREX, HNRNPUL1, HNRNPL, DDX21,
SUSD1, EEF1G, MARK4, PRKAB2, HNRNPUL2, RPS6KA6, RPL7, HSPA9, CCT6A, SFPQ, CSTA, AAK1, LDLR, SMC4, RANBP2, HSP90B1, AIMP1, LYAR, SFN, SF3B3, CTNNB1, RUVBL1, PSMC1, RPL8, DHX9,
RPS4X, SNRNP200, STK4, PSMA7, DDX28, STAU1, RPS28, KRT7, IPO7, COL17A1, ILF2, RPS7, RPL18A, ACTN4, DCD, ALB, LARS1, KRT8, UCHL5, RPL30, BAIAP2, SUB1, ULK3, RPN2, PRMT1,
RPS16, GANAB, PTPRF, SYK, PSMC4, SNRNP40, RPL7A, XPO1, KRT14, KRT13, RPL18, CCDC180, RPS6KA3, SF3A1, HDAC6, RPS6KA1, PABPC4, PRPF19, CAMKK2, LGSN, APOA1, CDK3, TTN, AIMP2, HNRNPAB,
HRNR, COPA, TBK1, PRPF8, PDHB, UBA52, HSPA8, UTRN, LRP6, AP2S1, ZNF326, RPS12, RPL3, TRIM28, ANXA2, HTATSF1, CAMK2G, RARS1, ACTL6A, FLNB, EGFR, TAB3, TUBB, GEMIN5, CAD,
APOF, GSK3A, DHX30, CALR, NAT10, MATR3, MCM3, RPL19, RPL10, PRKCD, TUBB4B, SERBP1, CTNND1, RANGAP1, GTF2I, RPS26, YBX3, RPS10, SPTAN1, PICALM, FARS2, DNM2, GAPDH, HSD17B4, RPS8,
PKN1, RPL23A, DERL1, GOLGA2, CDC5L, ANXA1, ACOT8, DYNC1LI1, YBX2, KRT6A, RPL27, SERPINB12, BGN, EEF1D, KRT10, KRT77, STK33, RPS25, USP10, KRT2, PRKCA, SNRPB2, EEA1, LIPC, SRP14,
SNRPB, RPS5, DHX15, DLST, SF3B2, ALYREF, EIF3C, ARG1, HDAC1, RPS27, SAR1B, RPL4, SPR, RPL31, NONO, MVP, SEC31B, PSMA2, RPL10A, GAK, SIK2, DST
